Organism: Homo sapiens
Source: Probes & Drugs

Targets (18):
- SLC6A3 (solute carrier family 6 member 3): biochemical pActivity 6.81
- SLC6A4 (solute carrier family 6 member 4): biochemical pActivity 4.76
- HRH1 (histamine receptor H1): antagonist
- CHRM4 (cholinergic receptor muscarinic 4): antagonist
- CHRM1 (cholinergic receptor muscarinic 1): antagonist
- HTR2B (5-hydroxytryptamine receptor 2B): antagonist; biochemical pActivity 5.63
- MAOA (monoamine oxidase A): inhibitor
- HRH2 (histamine receptor H2): antagonist
- SLC6A2 (solute carrier family 6 member 2): inhibitor; biochemical pActivity 6.44; drug target
- HTR1A (5-hydroxytryptamine receptor 1A): biochemical pActivity 5.01
- HTR2C (5-hydroxytryptamine receptor 2C): agonist
- HTR2A (5-hydroxytryptamine receptor 2A): cellular pActivity 4.77
- ADRA1B (adrenoceptor alpha 1B): antagonist
- MAOB (monoamine oxidase B): inhibitor
- CHRM3 (cholinergic receptor muscarinic 3): antagonist
- CHRM2 (cholinergic receptor muscarinic 2): antagonist
- ADRA1A (adrenoceptor alpha 1A): biochemical pActivity 4.95
- ADRB2 (adrenoceptor beta 2): antagonist; biochemical pActivity 5.12

Compound: VILOXAZINE
